Organism: Homo sapiens
Source: Harmonizome dataset CTD Gene-Chemical Interactions
Set type: chemical
Association: gene-chemical associations by manual literature curation
Measurement: association by literature curation

Genes (21):
- ABCB11 (ATP binding cassette subfamily B member 11)
- AKR1C1 (aldo-keto reductase family 1 member C1)
- AKR1C3 (aldo-keto reductase family 1 member C3)
- AR (androgen receptor)
- BGLAP (bone gamma-carboxyglutamate protein)
- ESR1 (estrogen receptor 1)
- F10 (coagulation factor X)
- F7 (coagulation factor VII)
- FASN (fatty acid synthase)
- FGA (fibrinogen alpha chain)
- FGB (fibrinogen beta chain)
- FGG (fibrinogen gamma chain)
- H2AX (H2A.X variant histone)
- MAPT (microtubule associated protein tau)
- PGR (progesterone receptor)
- PLG (plasminogen)
- PROC (protein C, inactivator of coagulation factors Va and VIIIa)
- SERPINC1 (serpin family C member 1)
- SERPINE1 (serpin family E member 1)
- SLC22A2 (solute carrier family 22 member 2)
- TP53 (tumor protein p53)

Set: Norethindrone
Link: http://ctdbase.org/detail.go?type=chem&acc=D009640
